# abnormal cell migration

Organism: Xenopus laevis
Source: Xenbase phenotype annotations

Abnormal cell migration.

Genes whose perturbation gives this phenotype (13):
- dse.L (dermatan sulfate epimerase L homeolog): morpholino injection PMID:27101845
- dse.S (dermatan sulfate epimerase S homeolog): morpholino injection PMID:27101845
- dstn.L (destrin, actin depolymerizing factor L homeolog): morpholino injection PMID:38825188
- dstn.S (destrin, actin depolymerizing factor S homeolog): morpholino injection PMID:38825188
- dvl2.L (dishevelled segment polarity protein 2 L homeolog): morpholino injection PMID:32792568
- efnb1.L (ephrin B1 L homeolog): morpholino injection PMID:32792568
- htt.L (huntingtin L homeolog): morpholino injection PMID:26192473
- htt.S (huntingtin S homeolog): morpholino injection PMID:26192473
- prickle3.L (prickle homolog 3 L homeolog): mRNA injection PMID:26079437; morpholino injection PMID:26079437
- spry2.L (sprouty RTK signaling antagonist 2 L homeolog): morpholino injection PMID:32792568; mRNA injection PMID:32792568
- spry2.S (sprouty RTK signaling antagonist 2 S homeolog): morpholino injection PMID:32792568
- vangl2.L (VANGL planar cell polarity protein 2 L homeolog): morpholino injection PMID:26079437
- vangl2.S (VANGL planar cell polarity protein 2 S homeolog): morpholino injection PMID:26079437

Identifier: XPO:0131704
